# PMC7886351-elife-65905-supp3.xlsx-Supplementary File 3a-MYB IP-MS Protein Lists MYB

Organism: Homo sapiens
Source: Enrichr library Rummagene transcription factors
Set type: gene sets mined from supplementary tables of open-access papers
Resource: https://rummagene.com/

Genes (802):
CAT, HNRNPA3, LIN37, ZC3H18, TCF12, HSD17B11, TPM3, PRPF4, ARHGAP17, PSMD5, RPN1, RPS12, TAF10, TCOF1, RPS5, ESYT2, MTDH, YBX1, RBM39, RPS4X, CDK12, H1-2, MRPS6, RPL23, TFCP2,
TMCO1, TIMM44, PKP1, EZR, PDCD6IP, MRPS31, HNRNPM, TUFM, EIF3L, AZGP1, UBA1, NCOA5, THOC2, SSR1, RPL26, SAMM50, MRPS34, RPL21, IMMT, CCT2, CCT4, NOP58, RBM25, CAP1, SSBP1,
RPS20, SRSF3, ZEB2, CALM1, IQGAP1, STXBP2, FNBP4, ANXA1, RPL30, CRYAB, ATAD3B, TAF12, VIM, PABPC3, JUP, MRPS10, TGM1, PRDX6, LUC7L3, SQOR, SSBP2, CEBPG, CDK6, H1-5, SAP18,
LYPLA1, RPS3, CFAP20, VEZF1, ACTN1, DAP3, ARHGEF6, XRCC5, SLC25A22, DNM1L, RPL22, ZNF384, RPS2, ZBTB7B, FOSL2, TAF4, POLRMT, RPS3A, CPT1A, DCTN2, LDB1, RBM7, SRSF1, S100A8, NUP88,
TRMT10C, RPS15A, PRDX2, SSBP3, YWHAB, SLC25A1, RPLP2, CBLL2, CRNKL1, UTP23, XPO1, SRSF6, HSPA8, HNRNPCL2, PTDSS1, RPN2, PDIA6, FUS, U2SURP, SF3A1, PSMD3, PKP3, RPS16, SLC25A11, CREB1,
ERH, WTAP, CHCHD3, BUD31, PRPF38A, SF3B1, RBM14, MYO1G, MRPS18B, PTCD3, ILF2, LACTB, EEF2, RPA2, SDE2, RPL27A, PPP2R1A, CBLL1, RPL15, ARF4, RRP1, SDCBP, RPL7L1, CDSN, SRP72,
SRSF7, ARPC5L, HNRNPL, MYO1C, HSPE1, HAX1, HNRNPU, DHX15, SNRPB2, RPS8, PNKP, CCT6A, XRCC6, USP39, ILF3, RFC3, TMPO, SPI1, MRPS35, RPS18, DSP, RBM22, RPL24, HSP90B1, SAFB2,
ARG1, SRRT, CCAR2, CHTOP, SLU7, PHB2, PIP, RPSA, LGALS7B, THOC3, DDX6, H1-10, ARHGEF1, VDAC2, LCP1, ARPC3, HCLS1, NDUFA13, RUNX1, RPL8, NUP54, FMR1, PTPN6, U2AF1, ISY1-RAB43,
HSP90AA4P, BLM, HSP90AB3P, NCBP1, DSC3, FASN, PPIG, MRTO4, MRPS23, DDX24, RBM27, BCAS2, SNRPD1, COPB1, TRA2B, RALY, SNRPA, ERLIN2, ZNF326, RTRAF, PBX3, CASP14, STEEP1, RPA3, MYB,
SRSF10, ESS2, NOP10, PFKL, CCT8, PDIA3, SF3A3, P4HB, SRP14, VRK3, CFL1, MT-CO2, CAD, TRIM27, ISY1, ZC3H13, ZNF830, YWHAE, ATP5F1B, MRPS7, KAT2A, RPS13, CTNNBL1, PRPF38B, DLST,
CREBBP, MRPL38, MYO18A, PRDX1, APOBEC3F, NCBP2L, ACTN4, DLAT, SNRPF, CAND1, FYTTD1, SFN, UBE2NL, CLK3, CXXC5, UBP1, SLC25A5, RPL35A, TMOD3, SERPINB12, RPA1, ASAH1, RPL36, NUP133, ATAD3A,
HNRNPA0, VIRMA, PAXBP1, BAG2, RPS7, UBE2M, RBM14-RBM4, TMED3, TRAM1, GAR1, HNRNPR, TRIM28, SRPK2, LIG3, SAMHD1, LRCH4, ARGLU1, SEC61A1, PTBP1, SNRPD3, MYO1F, MAGT1, RPSA2, TOP2B, RBBP4,
MRPS2, MAP2K1, GSDMA, FIP1L1, PRPF31, GPKOW, FEN1, FABP5, SYNCRIP, AIFM1, LMNB1, RFC1, DDX50, LTF, NCBP3, MBD3, APOBEC3G, DOCK8, ARHGAP4, CCNL1, LYAR, HMGA1, RPL34, FAU, LRRC59,
SSR3, NKRF, PHB1, PNN, AHSA1, CTSD, RPL36AL, RPS15, MATR3, RPL37AP8, RPL9, RPL26L1, KPNB1, SERPINB3, FXR1, SLC12A4, OXSR1, TRAP1, CTBP1, EEF1B2, RPS19, DDX23, AIP, HNRNPAB, MRPS9,
GTPBP4, MTREX, SERPINB4, SRSF5, CORO1A, RIOX1, HNRNPC, MYL6, ENO1, EMD, RANGAP1, YTHDC1, MDH2, ESYT1, APOBEC3D, VDAC3, EPRS1, PLEC, DNTTIP1, TMEM33, CALML5, SUN2, PES1, CLK2, IK,
NELFE, SSR4, MRPS33, DDX17, CCDC12, PYCARD, ZBTB7A, TRA2A, SNRPD2, AQR, PGAM5, CDC40, XRCC1, SEC13, RPL17, NHP2, MBD2, SNRNP40, BRIX1, WBP11, NOP16, RBM15, ARHGAP1, THAP11, ZCCHC3,
HNRNPH2, MBOAT7, MRPS25, APOBEC3B, NUP205, HADHA, THOC5, PAK2, NUP85, ACTR3, DSC1, HNRNPCL1, ACTB, TUBA1B, CPSF4, MECP2, RTCB, HDAC1, SLC25A13, HOXA10, HNRNPA2B1, RPL31, ARPC2, RPL3, SRSF9,
DNAJC9, RPL12, HADHB, AP2A1, XAB2, DDX55, JUND, DHX8, EEF1E1, SATB1, PRKDC, EBNA1BP2, AHNAK, SATB2, PML, MRPS17, SLC25A10, CYC1, ATAD3C, NUP155, CEBPD, RPS14, ATP5F1A, PKM, RPS23,
DHX9, GATAD2B, FLOT2, COXFA4, SF3B2, PPIA, HNRNPD, PABPC1, MRPS11, NUCLEOLIN, TFRC, RPL19, TECR, ZC3H14, PYCR2, RPS10, CTSG, CKAP5, PPIE, PRMT1, RNF113A, PPP1CA, NUP35, PPIL2, TFIP11,
CAPG, IKZF1, TRIM21, LYL1, SNRPE, TOMM22, SRSF4, YME1L1, DDX1, WDR5, FERMT3, RPL14, U2AF2, RPLP1, SAFB, C1QBP, GFI1, NCBP2, PRPF40A, SLTM, SNRNP200, FABP5P3, CCNL2, GMFG, ARL6IP4,
FXR2, PRPF3, VCL, IDH2, PRPF6, UBE2N, HSP90B2P, RRP8, POLDIP3, SKP1, HNRNPUL2, PGK1, HNRNPDL, RBM12B, PHRF1, RSL1D1, DNAJA3, SNX2, NELFCD, IPO4, FBL, EFTUD2, CCT3, RPS27, PHF5A,
HP1BP3, HSP90AA1, THEM6, GGCT, HSPA5, PUF60, ATP5F1C, YLPM1, FLOT1, THOC6, MAGOHB, HSP90AB1, RPL18, BRI3BP, CCNK, SRSF8, SNU13, SRSF2, APOBEC3H, CALR, SMU1, HACD3, DKC1, CAPZA1, ARHGAP45,
ITGAL, HNRNPF, DDX5, RCOR3, DNAJC13, RPS25, ATF7, SPRR1B, PRPF8, RNH1, KDM2B, SERPINA12, PRP4K, NELFB, LUC7L2, FLNA, RPL18A, RPL27, YWHAG, SBSN, RPF2, TCP1, SRRM2, BCLAF1, RBM34,
RBMX, NOP2, NUP62, POLB, CWC22, CBFB, MAP2K2, S100A9, TBC1D15, MRPS28, CUX1, SFXN3, GPATCH8, DHRS7B, NMNAT1, CBFA2T3, SUGP2, BLMH, ATXN10, ACIN1, EIF4A1, MYH9, SDAD1, SRPK1, EEF1G,
TGM3, ARPC1B, TWNK, RPL13A, ARPC5, RPL6, RFC2, PPWD1, SF3A2, RPL37A, EXOSC10, ATF1, BANF1, YWHAQ, SF3B5, HSPA9, HNRNPK, HSPD1, KEAP1, CACYBP, ATP5MF, YWHAZ, DDX41, PHGDH, LGALS7,
RFC4, RRBP1, CAPZB, CSE1L, RPS6, MTA1, DHX16, RPL10A, RNPS1, UMPS, RFC5, NUDC, GIT1, LONP1, DDOST, THRAP3, YARS1, RPS17, SFPQ, LMNB2, JUNB, GRN, ALYREF, RPS11, RBM17,
MACROH2A1, RPS28, RPL23A, HSPB1, RPL28, VARS1, MYADM, FLNB, SNRPA1, HNRNPCL4, YKT6, HAT1, CLTC, RPS9, RPL7, MRPS26, KHDRBS1, HDAC2, P4HA1, CACTIN, HNRNPUL1, NELFA, PLRG1, GAPDH, CHD1,
TCF3, SURF4, CTBP2, QPCTL, DDX39B, CEBPA, DYNC1H1, PPP1CC, SOD1, KDM1A, PPP1R9B, RPS24, GIT2, ITPRID2, RBM28, NUP93, NPM1, SF3B6, RPL32, PIK3AP1, RPL5, LMNA, MYBBP1A, RPL29, VASP,
PRPF19, TAF15, CLASRP, TIMM50, SUPT7L, MRPS27, RRP12, PPIL3, RPL11, RPL13, DDX21, SAP30BP, RUVBL2, XRN2, TBKBP1, TBK1, TFAM, SRRM1, THOC7, ATP5PO, NOP56, TRRAP, TUBA4A, TOP1, RUVBL1,
LSM3, SON, MRPS22, LEMD2, LYZ, PARP1, SERBP1, ARHGEF7, EIF3E, HCFC1, APOD, USO1, ELAVL1, CSTA, LMO2, SRP68, CEBPB, LRPPRC, SF3B3, PPIL1, PPHLN1, EIF4A3, FRG1, RBM4B, SNRNP70,
ALDOA, IMPDH2, CWC15, DPM1, CWC27, SLC25A3, DSG1, BUD13, CDC5L, EXOSC7, EIF6, ARPC4, DDX18, CCT7, RRS1, ARCN1, RCOR1, HNRNPH1, PABPN1, ECM1, DIMT1, MTA2, PUM3, NAT10, LSM2,
RUNX2, SRP9, ACSL1, RBBP6, ATF2, RPL4, PKN1, TBL2, SNW1, ARHGEF2, CCT5, RPL36A, DIAPH1, SART1, RPS21, PCBP1, MRPS15, ACTR2, PELP1, SF3B4, RPL7A, ZCCHC8, THOC1, DHX30, TLN1,
PSME3, ZNF362

Study: PMC7886351
